# Atrophy of corpus callosum

Organism: Homo sapiens
Source: Enrichr library DisGeNET
Set type: genes associated with a disease
Resource: https://www.disgenet.org

Genes (10):
HSD17B4, AIMP1, ATP8A2, LMNB1, FA2H, SPG11, ANPEP, MAG, PEX16, L2HGDH
